# glycyl-tRNA aminoacylation

Organism: Homo sapiens
Source: Gene Ontology annotations
Aspect: biological process
Evidence codes: IEA electronic annotation

The process of coupling glycine to glycyl-tRNA, catalyzed by glycyl-tRNA synthetase. The glycyll-tRNA synthetase is a class-II synthetase. The activated amino acid is transferred to the 3'-OH group of a glycine-accepting tRNA.

Genes annotated directly (1):
- GARS1 (glycyl-tRNA synthetase 1): involved in, IEA

Identifier: GO:0006426
Parent terms: is a tRNA aminoacylation for protein translation
Child terms with annotated genes: mitochondrial glycyl-tRNA aminoacylation (1)
